Kinase: NEK7 (NIMA related kinase 7)
Species: Homo sapiens
Database: PTMsigDB
Category: kinase substrate sites from in vitro kinase-to-phosphosite screens

Substrates and sites (157):
- NAP1L4: S54; T58
- DDX59: S165
- SMARCA4: S1349
- PJA2 (praja ring finger ubiquitin ligase 2): S196
- PARK7 (Parkinsonism associated deglycase): S57
- NTMT1: S63
- TKT: S190; S548
- LAP3: S163; S149
- ABCF1: S287
- PHGDH: S287; S14
- RPL27A: S106
- TBC1D4: S304
- HNRNPA2B1: S318; S324
- CEP44: S161
- RCN1: S80
- NACA: S191; S117
- SHMT2: S27; S31; S396
- VIM: T458
- CARS1: S388
- CLTC: S886; S1222
- PABPC1: T319; T321
- TUBB4B: T55
- CTNND1 (catenin delta 1): S920
- HSPA8: S329; S362
- ANXA2: S134
- PSMD4: T264
- MATR3: S211
- ATP5F1A: T64
- NME1: S99; T7; T94
- LRPPRC: S1029
- ENO1: T100
- CNPY2: S178
- TRIM28: S501; T498
- ACLY: S459
- FUBP1: S52; T51
- HSPA9: S200
- CEP170: S551
- WDHD1: S244
- HNRNPUL1: T393
- CCT3: S214
- STRAP: S295
- RAB23: S186
- BCLAF1: S203
- UCHL3: S126
- ACTB: S365; T203
- ARHGDIA: S148
- IQGAP1: S482
- ALYREF: S8
- RPAP2: S433
- HSPA5: S354
- RPL19: S13
- TNRC6A: S1635
- NUCLEOLIN (nucleolin multifunctional protein): S591
- NUP93: S72
- IMPDH2: S159
- DTWD1: S105
- RANBP2: S1613; S2263; S2270
- NEK7: S195; T191
- RPSA (ribosomal protein SA): S75
- PPFIBP1: S483
- PRDX1: S126
- PRDX3: S161
- NUCKS1: S144
- CALU: S69
- LSM14B: S349
- TP53BP1: S507
- UFD1: S217
- PGM1: S134
- MARK2: S445
- SND1: S909; S126
- METTL3: S358
- TARDBP: S176
- STIP1: S460
- HSP90B1 (heat shock protein 90 beta family member 1): S551; S447
- ARFGAP3: S409; S411; S330
- NT5C3A: S227
- NUSAP1: S349
- LIMCH1: S1291
- KRT18: S323; S401
- RAB3GAP2: S455
- TPI1: T214
- RPS28: S4
- KIF5B: S950
- GSPT1: S62
- DSP: S1259
- NUMA1: S1149
- ZMYM4: S242
- TUBB: T55
- SYNRG: S312
- EIF4A1 (eukaryotic translation initiation factor 4A1): S300
- MCM5 (minichromosome maintenance complex component 5): S14
- HNRNPM: S594; S598
- ASS1: S131; S134
- SRSF9: S187
- PDCD5: S51
- GAPDH: S148; T153
- RAN: S150
- HAUS6: S821
- SNX9: S116
- PTGES3: S118
- FTSJ3 (FtsJ RNA 2'-O-methyltransferase 3): S688
- CKB: S163
- YIPF5: S45
- KIF13A: S1705
- NR3C1: S99
- TPR: S1185; S1241
- APEH (acylaminoacyl-peptide hydrolase): S185
- ARFGAP1: S246
- BAG2: S31
- PIK3C2A: S60
- TAF7: S200
- PYM1: T121
- USP5: S787
- SERPINB6 (serpin family B member 6): S279
- SPTAN1: S1530
- SLC3A2 (solute carrier family 3 member 2): S296
- LARS1: T721
- PCNA: S152
- CTTN: S432
- EXOSC9: S203
- EEF1D: S71
- UBXN7: S288
- PEX19: S109
- NOP56: S151
- MASTL: S552
- RPL26: S9
- ALDOC: S36
- RPS6: S6; T10
- PDIA3: S163
- CTNNA1: S295; S668
- SERPINH1: S149
- ARFGEF2: S700; T691
- PACS1: S540
- ARFGAP2: S261
- AIP: S53
- NUDCD2: S142
- ATXN2L: S273
- MYH9: S1713; T1313; T1155
- GLYR1: S459
- ATXN3: S260
- LDHB: S44
- EIF3D: S256; S275
- PRKDC: S3363; T2647; T2649
- PDCD4: S49
- SPAG9: T404; T191
- MCM2: S170
- PDIA6 (protein disulfide isomerase family A member 6): S227
- ERC1: S800
- SHTN1: S473
- HNRNPU: S566; T563
- ANKRD17: S156
- SF3A3: S483
- PKM: S77; S287; S100
- NAGK: S74
- SRP72: S463
- LMNA: S525
- YAP1: S351
